collagen type XV trimer
Homo sapiens, Gene Ontology annotations

A collagen homotrimer of alpha1(XV) chains; a chondroitin sulfate proteoglycan often found in specialized basement membranes where it bridges between fibrils.

Identifier: GO:0005582
Parent terms: is a multiplexin collagen trimer
Aspect: cellular component
Evidence codes: IEA electronic annotation; TAS traceable author statement

Genes annotated directly (1):
- COL15A1 (collagen type XV alpha 1 chain): part of, TAS PMID:21421911; TAS PMID:9651385; IEA
